# neuronal ceroid lipofuscinosis

Organism: Homo sapiens
Source: Harmonizome dataset DISEASES Curated Gene-Disease Association Evidence Scores
Set type: disease
Association: gene-disease associations by integrating evidence from manual literature curation
Measurement: association by literature curation

Neuronal ceroid lipofuscinoses (NCLs) are a group of inherited progressive degenerative brain diseases characterized clinically by a decline of mental and other capacities, epilepsy, and vision loss through retinal degeneration, and histopathologically by intracellular accumulation of an autofluorescent material, ceroid lipofuscin, in the neuronal cells in the brain and in the retina. (Orphanet Rare Disease Ontology, Orphanet_216)

Genes (12):
- ATP13A2 (ATPase cation transporting 13A2)
- CLN3 (CLN3 lysosomal/endosomal transmembrane protein, battenin)
- CLN5 (CLN5 lysosomal BMP synthase)
- CLN6 (CLN6 transmembrane ER protein)
- CLN8 (CLN8 transmembrane ER and ERGIC protein)
- CTSD (cathepsin D)
- CTSF (cathepsin F)
- DNAJC5 (DnaJ heat shock protein family (Hsp40) member C5)
- GRN (granulin precursor)
- MFSD8 (major facilitator superfamily domain containing 8)
- PPT1 (palmitoyl-protein thioesterase 1)
- TPP1 (tripeptidyl peptidase 1)
